Gene set: CEACAM6
Species: Homo sapiens
Database: Harmonizome dataset Pathway Commons Protein-Protein Interactions
Description: carcinoembryonic antigen-related cell adhesion molecule 6 (non-specific cross reacting antigen). This gene encodes a protein that belongs to the carcinoembryonic antigen (CEA) family whose members are glycosyl phosphatidyl inositol (GPI) anchored cell surface glycoproteins. Members of this family play a role in cell adhesion and are widely used as tumor markers in serum immunoassay determinations of carcinoma. This gene affects the sensitivity of tumor cells to adenovirus infection. The protein encoded by this gene acts as a receptor for adherent-invasive E. coli adhesion to the surface of ileal epithelial cells in patients with Crohn's disease. This gene is clustered with genes and pseudogenes of the cell adhesion molecules subgroup of the CEA family on chromosome 19. [provided by RefSeq, Apr 2014] (NCBI Entrez Gene Database, 4680)
Link: http://www.ncbi.nlm.nih.gov/gene/4680
Set type: interacting protein
Association: protein-protein associations from low-throughput or high-throughput protein-protein interaction data
Measurement: association by data aggregation

Genes (9):
CEACAM7 FN1 CEACAM8 CEACAM5 ITGA5 APP ITGB1 CARTPT CEACAM1
